# PMC10206047-Table1.XLSX-Sheet1-SPIB SPIB

Organism: Homo sapiens
Source: Enrichr library Rummagene transcription factors
Set type: gene sets mined from supplementary tables of open-access papers
Resource: https://rummagene.com/

Genes (22):
- C1QB (complement C1q B chain)
- CAPZA1 (capping actin protein of muscle Z-line subunit alpha 1)
- CD48 (CD48 molecule)
- CETN3 (centrin 3)
- CTBS (chitobiase)
- DGKH (diacylglycerol kinase eta)
- ETS1 (ETS proto-oncogene 1, transcription factor)
- FPR1 (formyl peptide receptor 1)
- FUT4 (fucosyltransferase 4)
- IL10RB (interleukin 10 receptor subunit beta)
- IL17RE (interleukin 17 receptor E)
- IL18BP (interleukin 18 binding protein)
- MAK (male germ cell associated kinase)
- MLST8 (MTOR associated protein MLST8)
- MMP12 (matrix metallopeptidase 12)
- PDE4B (phosphodiesterase 4B)
- PDIA4 (protein disulfide isomerase family A member 4)
- PKD2L2 (polycystin 2 like 2, transient receptor potential cation channel)
- PSMC4 (proteasome 26S subunit, ATPase 4)
- RNASE2 (ribonuclease A family member 2)
- RNASE3 (ribonuclease A family member 3)
- RUBCN (rubicon autophagy regulator)

Study: PMC10206047
